Organism: Mus musculus
Source: Gene Ontology annotations
Aspect: biological process
Evidence codes: IMP mutant phenotype

Genes annotated directly (2):
- Bcl2 (B cell leukemia/lymphoma 2): acts upstream of or within, IMP (occurs in melanocyte; occurs in hair follicle) PMID:8758925
- Lyst (lysosomal trafficking regulator): acts upstream of or within, IMP (occurs in pigmented epithelial cell; occurs in pigmented retinal epithelium) PMID:1278263

Further genes annotated to more specific terms (37):
a Abcb6 Ap1b1 Ap1g1 Ap1m1 Ap1s1 Ap1s2 Ap1s3 Ap3b1 Ap3d1 Ap3m1 Ap3s1 Ap3s2 Apoe Bace2 Bloc1s1 Bloc1s2 Bloc1s3 Bloc1s4 Bloc1s5 Bloc1s6 Dtnbp1 Gpr143 Hps1 Hps3
Hps4 Hps5 Hps6 Kif13a Pikfyve Pmel Rab32 Rab38 Shroom2 Slc24a5 Snapin Tyrp1

GO term: pigment granule organization
A process that is carried out at the cellular level which results in the assembly, arrangement of constituent parts, or disassembly of a pigment granule.
Identifier: GO:0048753
Synonyms: pigment granule organisation
Parent terms: is a vesicle organization; part of cellular pigmentation
Child terms with annotated genes: eye pigment granule organization (2); melanosome organization (38)
